Relations of Homo sapiens MRPL14 in curated interaction databases, through Pathway Commons

MRPL14 interacts with ANLN (BioGRID) [PMID 31586073]; ARHGAP26 (IntAct/BioGRID) [PMID 32203420]; ATAD3A (IntAct) [PMID 22453275]; ATG16L1 (BioGRID) [PMID 30196744]; AUH (BioGRID) [PMID 32877691]; AURKAIP1 (IntAct) [PMID 32737313]; CCNF (BioGRID) [PMID 36114006]; CDV3 (BioGRID) [PMID 22939629]; CFTR (IntAct) [PMID 36012204]; CHCHD1 (IntAct) [PMID 32737313]; CHMP4B (BioGRID) [PMID 31586073]; CLPP (BioGRID) [PMID 31056398]; COX15 (IntAct) [PMID 23260140]; CS (BioGRID) [PMID 32877691]; CUL3 (IntAct/BioGRID) [PMID 21145461]; DAP3 (IntAct) [PMID 32737313]; DUT (BioGRID) [PMID 22939629]; DYNC1I2 (BioGRID) [PMID 28718761]; E2F4 (BioGRID) [PMID 35253629]; EEF1A1 (BioGRID) [PMID 22939629]; EFTUD2 (BioGRID) [PMID 28515276]; ESR2 (BioGRID) [PMID 29509190]; ETS2 (IntAct/BioGRID) [PMID 26496610]; FASTKD5 (BioGRID) [PMID 32877691]; FRK (IntAct/BioGRID) [PMID 32707033].
MRPL14 interacts with FURIN (BioGRID) [PMID 34709727]; FZR1 (BioGRID) [PMID 33306668]; GADD45GIP1 (IntAct/BioGRID) [PMID 22939629, 25278503, 28892042, 32737313]; GATD3 (BioGRID) [PMID 32877691]; GFM1 (IntAct/BioGRID) [PMID 32737313, 32877691]; GOLT1B (IntAct/BioGRID) [PMID 26496610]; GRSF1 (BioGRID) [PMID 29395067]; HNRNPDL (BioGRID) [PMID 26186194]; HNRNPR (BioGRID) [PMID 22939629]; HSPD1 (IntAct/BioGRID) [PMID 29568061]; IKBKE (IntAct) [PMID 17353931]; INS (BioGRID) [PMID 32457219]; LARP7 (BioGRID) [PMID 29845934]; LRPPRC (BioGRID) [PMID 32877691]; LRRK2 (IntAct) [PMID 31046837]; LSM14A (BioGRID) [PMID 35271311]; MAK (IntAct/BioGRID) [PMID 32707033]; MALSU1 (IntAct/BioGRID) [PMID 28892042, 33961781]; MAP4K2 (BioGRID) [PMID 32640226]; MAPK8 (IntAct/BioGRID) [PMID 32707033]; MAPT (IntAct) [PMID 35063084]; MCC (IntAct) [PMID 17353931]; MDH2 (BioGRID) [PMID 32877691]; METTL17 (BioGRID) [PMID 32877691]; MGST3 (IntAct) [PMID 29568061].
MRPL14 interacts with MIEF1 (IntAct) [PMID 28892042]; MRM1 (BioGRID) [PMID 29568061]; MRPL1 (IntAct/BioGRID) [PMID 26496610]; MRPL10 (IntAct/BioGRID) [PMID 25278503, 28514442, 28892042, 32737313]; MRPL11 (IntAct/BioGRID) [PMID 25278503, 28892042, 32737313, 32877691]; MRPL12 (IntAct/BioGRID) [PMID 32737313, 33961781]; MRPL13 (IntAct/BioGRID) [PMID 22939629, 25278503, 28892042, 32737313]; MRPL15 (IntAct/BioGRID) [PMID 22939629, 25278503, 28892042, 32737313]; MRPL16 (IntAct/BioGRID) [PMID 22939629, 25278503, 28892042, 32737313]; MRPL17 (IntAct) [PMID 25278503, 28892042, 32737313]; MRPL18 (IntAct/BioGRID) [PMID 25278503, 28892042, 33961781]; MRPL19 (IntAct/BioGRID) [PMID 22939629, 25278503, 28892042, 32737313]; MRPL2 (IntAct/BioGRID) [PMID 22939629, 25278503, 28892042, 32737313, 33961781]; MRPL20 (IntAct) [PMID 25278503, 28892042, 32737313]; MRPL21 (IntAct) [PMID 25278503, 28892042, 32737313]; MRPL22 (IntAct/BioGRID) [PMID 22939629, 25278503, 28892042]; MRPL23 (IntAct) [PMID 25278503, 28892042, 32737313]; MRPL24 (IntAct) [PMID 25278503, 28892042, 32737313]; MRPL27 (IntAct) [PMID 25278503, 28892042, 32737313]; MRPL28 (IntAct/BioGRID) [PMID 25278503, 26186194, 28892042, 32737313]; MRPL3 (IntAct) [PMID 25278503, 28892042, 32737313]; MRPL30 (IntAct/BioGRID) [PMID 25278503, 28892042, 32737313, 33961781]; MRPL32 (IntAct) [PMID 25278503, 28892042, 32737313]; MRPL33 (IntAct) [PMID 25278503, 28892042, 32737313]; MRPL34 (IntAct) [PMID 25278503, 28892042, 32737313].
MRPL14 interacts with MRPL35 (IntAct) [PMID 25278503, 28892042, 32737313]; MRPL36 (IntAct) [PMID 25278503, 28892042, 32737313]; MRPL37 (IntAct/BioGRID) [PMID 25278503, 26186194, 28892042, 32737313]; MRPL38 (IntAct/BioGRID) [PMID 22939629, 25278503, 28892042, 32737313]; MRPL39 (IntAct/BioGRID) [PMID 22939629, 25278503, 26186194, 28514442, 28892042, 32737313 and 1 more]; MRPL4 (IntAct/BioGRID) [PMID 22939629, 25278503, 26186194, 28892042, 32737313]; MRPL40 (IntAct/BioGRID) [PMID 22939629, 25278503, 28892042, 32737313, 35831314]; MRPL41 (IntAct/BioGRID) [PMID 25278503, 28514442, 28892042, 32737313]; MRPL42 (IntAct) [PMID 25278503, 28892042, 32737313]; MRPL43 (IntAct) [PMID 25278503, 28892042, 32737313]; MRPL44 (IntAct) [PMID 25278503, 28892042, 32737313]; MRPL45 (IntAct) [PMID 25278503, 28892042, 32737313]; MRPL46 (IntAct/BioGRID) [PMID 25278503, 28892042, 32737313, 35831314]; MRPL47 (IntAct/BioGRID) [PMID 25278503, 26186194, 28514442, 28892042, 32737313]; MRPL48 (IntAct/BioGRID) [PMID 25278503, 28892042, 32737313, 35831314]; MRPL49 (IntAct) [PMID 25278503, 28892042, 32737313]; MRPL50 (IntAct/BioGRID) [PMID 25278503, 26496610, 28514442, 28892042, 32737313]; MRPL51 (IntAct) [PMID 25278503, 28892042, 32737313]; MRPL52 (IntAct) [PMID 25278503, 28892042]; MRPL53 (IntAct/BioGRID) [PMID 22939629, 25278503, 28892042, 32737313]; MRPL54 (IntAct/BioGRID) [PMID 28892042, 32737313, 35831314]; MRPL55 (IntAct) [PMID 28892042, 32737313]; MRPL57 (IntAct) [PMID 25278503, 28892042, 32737313]; MRPL58 (IntAct/BioGRID) [PMID 20186120, 25278503, 28892042, 32737313, 32877691]; MRPL9 (IntAct/BioGRID) [PMID 25278503, 26496610, 28892042, 32737313].
MRPL14 interacts with MRPS10 (IntAct/BioGRID) [PMID 22939629, 32737313]; MRPS11 (IntAct) [PMID 32737313]; MRPS12 (IntAct) [PMID 32737313]; MRPS14 (IntAct/BioGRID) [PMID 22939629, 32737313]; MRPS15 (IntAct) [PMID 32737313]; MRPS16 (IntAct) [PMID 32737313]; MRPS17 (IntAct) [PMID 32737313]; MRPS18A (IntAct) [PMID 25278503, 28892042, 32737313]; MRPS18B (IntAct) [PMID 32737313]; MRPS18C (IntAct) [PMID 32737313]; MRPS2 (IntAct) [PMID 32737313]; MRPS21 (IntAct) [PMID 32737313]; MRPS22 (IntAct) [PMID 32737313]; MRPS23 (IntAct) [PMID 32737313]; MRPS24 (IntAct) [PMID 32737313]; MRPS25 (IntAct) [PMID 32737313]; MRPS26 (IntAct) [PMID 32737313]; MRPS27 (IntAct) [PMID 32737313]; MRPS28 (IntAct) [PMID 32737313]; MRPS30 (IntAct/BioGRID) [PMID 25278503, 26186194, 28514442, 28892042, 32737313, 33961781]; MRPS31 (IntAct) [PMID 32737313]; MRPS33 (IntAct) [PMID 32737313]; MRPS34 (IntAct) [PMID 32737313]; MRPS35 (IntAct) [PMID 32737313]; MRPS5 (IntAct) [PMID 32737313].
MRPL14 interacts with MRPS6 (IntAct) [PMID 32737313]; MRPS7 (IntAct) [PMID 32737313]; MRPS9 (IntAct) [PMID 32737313]; MTG2 (BioGRID) [PMID 32877691]; MTIF2 (BioGRID) [PMID 32877691]; MTIF3 (BioGRID) [PMID 32877691]; MTRES1 (BioGRID) [PMID 27499296, 32877691]; MTRFR (BioGRID) [PMID 32877691]; MYC (IntAct/BioGRID) [PMID 21150319, 29467282, 35013218]; MYCN (BioGRID) [PMID 35013218]; NDUFA4 (BioGRID) [PMID 27499296]; NDUFA7 (BioGRID) [PMID 22939629]; NDUFAB1 (IntAct) [PMID 28892042]; NFX1 (BioGRID) [PMID 31059266]; NGRN (BioGRID) [PMID 32877691]; NUAK1 (IntAct/BioGRID) [PMID 32707033]; NUMA1 (BioGRID) [PMID 35831314]; PDHA1 (IntAct/BioGRID) [PMID 29128334]; PDK1 (IntAct/BioGRID) [PMID 29568061]; PLEKHA4 (BioGRID) [PMID 31091453]; PLEKHG6 (IntAct/BioGRID) [PMID 32203420]; PMPCA (BioGRID) [PMID 32877691]; PMPCB (BioGRID) [PMID 32877691]; PPIF (BioGRID) [PMID 22939629]; PTCD3 (IntAct) [PMID 32737313].
MRPL14 interacts with RC3H1 (BioGRID) [PMID 26170170]; RECQL4 (BioGRID) [PMID 29229926]; RPS15 (BioGRID) [PMID 26344197]; RPS15A (BioGRID) [PMID 26344197]; RPS20 (BioGRID) [PMID 22939629]; SARNP (BioGRID) [PMID 22939629]; SFXN1 (IntAct) [PMID 23260140]; SFXN4 (IntAct) [PMID 23260140]; SLC25A11 (IntAct) [PMID 23260140]; SLC25A19 (IntAct) [PMID 23260140]; SLC25A24 (IntAct) [PMID 23260140]; SLC25A3 (IntAct) [PMID 23260140]; SRPRB (BioGRID) [PMID 22939629]; TBRG4 (BioGRID) [PMID 32877691]; TIMM50 (IntAct) [PMID 23260140]; TIPARP (BioGRID) [PMID 35439318]; TMEM65 (IntAct) [PMID 23260140]; TNIK (IntAct) [PMID 17353931]; TRIM67 (BioGRID) [PMID 36215168]; TRMT61B (IntAct/BioGRID) [PMID 29568061]; TRUB2 (BioGRID) [PMID 32877691]; TSFM (BioGRID) [PMID 32877691]; TUFM (BioGRID) [PMID 22939629, 32877691]; ULK1 (IntAct/BioGRID) [PMID 32707033]; VHL (IntAct) [PMID 17353931].
MRPL14 interacts with VIRMA (BioGRID) [PMID 29507755]; WRAP53 (IntAct/BioGRID) [PMID 26496610]; ZC3H18 (BioGRID) [PMID 29298432]; ZC3H3 (BioGRID) [PMID 26186194]; ZNF746 (BioGRID) [PMID 25315684]; ZRANB1 (BioGRID) [PMID 35944360].
MRPL14 is in a complex with DAP3 (CORUM) [PMID 14681386]; GADD45GIP1 (IntAct) [PMID 14681455, 25838379, 26789594, 27023846]; KGD4 (CORUM) [PMID 14681386]; LACTB (CORUM) [PMID 14681386]; MRPL1 (IntAct/CORUM) [PMID 14681386, 14681455, 25838379, 26789594, 27023846]; MRPL10 (IntAct/CORUM) [PMID 14681386, 14681455, 25838379, 26789594, 27023846]; MRPL11 (IntAct/CORUM) [PMID 14681386, 14681455, 25838379, 26789594, 27023846]; MRPL12 (IntAct/CORUM) [PMID 14681386, 14681455, 25838379, 26789594, 27023846]; MRPL13 (IntAct/CORUM) [PMID 14681386, 14681455, 25838379, 26789594, 27023846]; MRPL15 (IntAct/CORUM) [PMID 14681386, 14681455, 25838379, 26789594, 27023846]; MRPL16 (IntAct/CORUM) [PMID 14681386, 14681455, 25838379, 26789594, 27023846]; MRPL17 (IntAct/CORUM) [PMID 14681386, 14681455, 25838379, 26789594, 27023846]; MRPL18 (IntAct/CORUM) [PMID 14681386, 14681455, 25838379, 26789594, 27023846]; MRPL19 (IntAct/CORUM) [PMID 14681386, 14681455, 25838379, 26789594, 27023846]; MRPL2 (IntAct/CORUM) [PMID 14681386, 14681455, 25838379, 26789594, 27023846]; MRPL20 (IntAct/CORUM) [PMID 14681386, 14681455, 25838379, 26789594, 27023846]; MRPL21 (IntAct/CORUM) [PMID 14681386, 14681455, 25838379, 26789594, 27023846]; MRPL22 (IntAct/CORUM) [PMID 14681386, 14681455, 25838379, 26789594, 27023846]; MRPL23 (IntAct/CORUM) [PMID 14681386, 14681455, 25838379, 26789594, 27023846]; MRPL24 (IntAct/CORUM) [PMID 14681386, 14681455, 25838379, 26789594, 27023846]; MRPL27 (IntAct/CORUM) [PMID 14681386, 14681455, 25838379, 26789594, 27023846]; MRPL28 (IntAct/CORUM) [PMID 14681386, 14681455, 25838379, 26789594, 27023846]; MRPL3 (IntAct/CORUM) [PMID 14681386, 14681455, 25838379, 26789594, 27023846]; MRPL30 (IntAct/CORUM) [PMID 14681386, 14681455, 25838379, 26789594, 27023846]; MRPL32 (IntAct/CORUM) [PMID 14681386, 14681455, 25838379, 26789594, 27023846].
MRPL14 is in a complex with MRPL33 (IntAct/CORUM) [PMID 14681386, 14681455, 25838379, 26789594, 27023846]; MRPL34 (IntAct/CORUM) [PMID 14681386, 14681455, 25838379, 26789594, 27023846]; MRPL35 (IntAct/CORUM) [PMID 14681386, 14681455, 25838379, 26789594, 27023846]; MRPL36 (IntAct/CORUM) [PMID 14681386, 14681455, 25838379, 26789594, 27023846]; MRPL37 (IntAct/CORUM) [PMID 14681386, 14681455, 25838379, 26789594, 27023846]; MRPL38 (IntAct/CORUM) [PMID 14681386, 14681455, 25838379, 26789594, 27023846]; MRPL39 (IntAct/CORUM) [PMID 14681386, 14681455, 25838379, 26789594, 27023846]; MRPL4 (IntAct/CORUM) [PMID 14681386, 14681455, 25838379, 26789594, 27023846]; MRPL40 (IntAct/CORUM) [PMID 14681386, 14681455, 25838379, 26789594, 27023846]; MRPL41 (IntAct/CORUM) [PMID 14681386, 14681455, 25838379, 26789594, 27023846]; MRPL42 (IntAct/CORUM) [PMID 14681386, 14681455, 25838379, 26789594, 27023846]; MRPL43 (IntAct/CORUM) [PMID 14681386, 14681455, 25838379, 26789594, 27023846]; MRPL44 (IntAct/CORUM) [PMID 14681386, 14681455, 25838379, 26789594, 27023846]; MRPL45 (IntAct/CORUM) [PMID 14681386, 14681455, 25838379, 26789594, 27023846]; MRPL46 (IntAct/CORUM) [PMID 14681386, 14681455, 25838379, 26789594, 27023846]; MRPL47 (IntAct/CORUM) [PMID 14681386, 14681455, 25838379, 26789594, 27023846]; MRPL48 (IntAct/CORUM) [PMID 14681386, 14681455, 25838379, 26789594, 27023846]; MRPL49 (IntAct/CORUM) [PMID 14681386, 14681455, 25838379, 26789594, 27023846]; MRPL50 (IntAct/CORUM) [PMID 14681386, 14681455, 25838379, 26789594, 27023846]; MRPL51 (IntAct/CORUM) [PMID 14681386, 14681455, 25838379, 26789594, 27023846]; MRPL52 (IntAct/CORUM) [PMID 14681386, 14681455, 25838379, 26789594, 27023846]; MRPL53 (IntAct/CORUM) [PMID 14681386, 14681455, 25838379, 26789594, 27023846]; MRPL54 (IntAct/CORUM) [PMID 14681386, 14681455, 25838379, 26789594, 27023846]; MRPL55 (IntAct/CORUM) [PMID 14681386, 14681455, 25838379, 26789594, 27023846]; MRPL57 (IntAct) [PMID 14681455, 25838379, 26789594, 27023846].
MRPL14 is in a complex with MRPL58 (IntAct) [PMID 14681455, 25838379, 26789594, 27023846]; MRPL9 (IntAct/CORUM) [PMID 14681386, 14681455, 25838379, 26789594, 27023846]; MRPS10 (CORUM) [PMID 14681386]; MRPS11 (CORUM) [PMID 14681386]; MRPS12 (CORUM) [PMID 14681386]; MRPS14 (CORUM) [PMID 14681386]; MRPS15 (CORUM) [PMID 14681386]; MRPS16 (CORUM) [PMID 14681386]; MRPS17 (CORUM) [PMID 14681386]; MRPS18A (IntAct/CORUM) [PMID 14681386, 14681455, 25838379, 26789594, 27023846]; MRPS18B (CORUM) [PMID 14681386]; MRPS18C (CORUM) [PMID 14681386]; MRPS2 (CORUM) [PMID 14681386]; MRPS21 (CORUM) [PMID 14681386]; MRPS22 (CORUM) [PMID 14681386]; MRPS23 (CORUM) [PMID 14681386]; MRPS24 (CORUM) [PMID 14681386]; MRPS25 (CORUM) [PMID 14681386]; MRPS26 (CORUM) [PMID 14681386]; MRPS27 (CORUM) [PMID 14681386]; MRPS28 (CORUM) [PMID 14681386]; MRPS30 (IntAct/CORUM) [PMID 14681386, 14681455, 25838379, 26789594, 27023846]; MRPS31 (CORUM) [PMID 14681386]; MRPS33 (CORUM) [PMID 14681386]; MRPS34 (CORUM) [PMID 14681386].
MRPL14 is in a complex with MRPS35 (CORUM) [PMID 14681386]; MRPS5 (CORUM) [PMID 14681386]; MRPS6 (CORUM) [PMID 14681386]; MRPS7 (CORUM) [PMID 14681386]; MRPS9 (CORUM) [PMID 14681386].